# Accupril

Organism: Homo sapiens
Source: DSigDB
Evidence: PubChem bioassay activity

Targets (3):
- GMNN (geminin DNA replication inhibitor): Potency 0.1158 uM
- TDP1 (tyrosyl-DNA phosphodiesterase 1): Potency 0.2593 uM
- AHR (aryl hydrocarbon receptor): AhR Potency (uM) 5.08168 uM; Potency 6.1566 uM
